nuclear import signal receptor activity
Candida albicans SC5314, Gene Ontology annotations

Combining with a nuclear import signal (NIS) on a cargo to be transported, to mediate transport of the cargo through the nuclear pore, from the cytoplasm to the nuclear lumen. The cargo can be either a RNA or a protein.

Identifier: GO:0061608
Parent terms: is a nucleocytoplasmic carrier activity
Aspect: molecular function
Evidence codes: IBA biological aspect of ancestor; IEA electronic annotation

Genes annotated directly (1):
- CAALFM_CR08330WA (uncharacterized protein): enables, IEA; IBA

Genes annotated directly: enables, IBA (10):
CAALFM_C102240WA CAALFM_C105630CA CAALFM_C108110WA CAALFM_C202720WA CAALFM_C205270WA CAALFM_C500150CA CAALFM_C700340CA KAP120 NMD5 NTF2
